Compound: thioridazine
Species: Homo sapiens
Database: DSigDB
Evidence: ChEMBL activity

Targets (3):
- CBX1 (chromobox 1): Potency 28183.8 nM
- DRD1 (dopamine receptor D1): Potency 2818.4 nM
- EHMT2 (euchromatic histone lysine methyltransferase 2): Potency 17782.8 nM
